Set: PMC6317881 F6
Species: Homo sapiens
Database: Enrichr library PFOCR Pathways 2023
Study: PMC6317881
Set type: genes read from a pathway figure of a published paper
Resource: https://pfocr.wikipathways.org/

Genes (25):
PCNA, GAPDH, MMP2, VIM, ACAN, TP53, TIMP1, MMP3, ZEB1, FUT4, CASP3, EFEMP1, ACP5, ACTA2, MMP17, MMP9, CDH2, CDH1, BCL2, GAPDH-PS15, GJB2, MMP13, NES, PDLIM2, CTSZ
